Organism: Drosophila melanogaster
Source: Gene Ontology annotations
Aspect: biological process
Evidence codes: IDA direct assay; IMP mutant phenotype; TAS traceable author statement

Genes annotated directly (7):
- E2f2 (E2F transcription factor 2): involved in, IMP PMID:11748144; IMP PMID:12612083
- geminin (geminin): involved in, IDA PMID:11641279; IMP PMID:11641279; IDA PMID:18617514; IMP PMID:19786576
- gnu (giant nuclei): involved in, IMP PMID:12465624
- Nos (Nitric oxide synthase): involved in, TAS PMID:10556972
- plu (plutonium): involved in, IMP PMID:8313891
- Rbf (Retinoblastoma-family protein): involved in, IMP PMID:11231579
- SuUR (Suppressor of Under-Replication): involved in, TAS PMID:14616073

Further genes annotated to more specific terms (7):
- CG10336 (uncharacterized protein)
- esg (escargot)
- Pka-C1 (Protein kinase, cAMP-dependent, catalytic subunit 1)
- Rif1 (Rap1 interacting factor 1)
- tim (timeless)
- timeout (timeout)
- wg (wingless)

GO term: negative regulation of DNA replication
Any process that stops, prevents, or reduces the frequency, rate or extent of DNA replication.
Identifier: GO:0008156
Synonyms: down regulation of DNA replication; down-regulation of DNA replication; downregulation of DNA replication
Parent terms: is a regulation of DNA replication; is a negative regulation of DNA metabolic process
Regulates: negatively regulates DNA replication
Child terms with annotated genes: negative regulation of DNA-templated DNA replication (8)
